# omega-hydroxydecanoate dehydrogenase activity

Organism: Sus scrofa
Source: Gene Ontology annotations
Aspect: molecular function
Evidence codes: IEA electronic annotation

Catalysis of the reaction: 10-hydroxydecanoate + NAD+ = 10-oxodecanoate + H+ + NADH.

Genes annotated directly (1):
- LOC100512795 (all-trans-retinol dehydrogenase [NAD(+)] ADH7): enables, IEA

Identifier: GO:0050153
Synonyms: w-hydroxydecanoate dehydrogenase activity
Parent terms: is a oxidoreductase activity, acting on the CH-OH group of donors, NAD or NADP as acceptor
